Compound: VORICONAZOLE
Species: Homo sapiens
Database: DGIdb

Targets (12):
- CYP2C19 (cytochrome P450 family 2 subfamily C member 19): FDA
- RELA (RELA proto-oncogene, NF-kB subunit): DTC
- CYP2B6 (cytochrome P450 family 2 subfamily B member 6): DTC
- NR1I2 (nuclear receptor subfamily 1 group I member 2): PharmGKB
- SLCO1B3 (solute carrier organic anion transporter family member 1B3): PharmGKB
- SLCO2B1 (solute carrier organic anion transporter family member 2B1): PharmGKB
- ABCC2 (ATP binding cassette subfamily C member 2): PharmGKB
- ABCB1 (ATP binding cassette subfamily B member 1): PharmGKB
- CYP2D6 (cytochrome P450 family 2 subfamily D member 6 (gene/pseudogene)): NCI
- FMO3 (flavin containing dimethylaniline monoxygenase 3): PharmGKB
- POR (cytochrome p450 oxidoreductase): PharmGKB
- ABCG2 (ATP binding cassette subfamily G member 2 (JR blood group)): NCI, PharmGKB
